Pathway: progesterone biosynthesis
Species: Homo sapiens
Database: Biocyc, Enrichment Map gene sets
Identifier: PWY-7299

Genes (2):
HSD3B1, HSD3B2
